Transcription factor: JUN (Jun proto-oncogene, AP-1 transcription factor subunit) (part 4 of 11)
Species: Homo sapiens
Database: UniBind robust binding sites
Method: ChIP-seq peaks with a well-placed motif match, within 1000 bases of a transcription start site; from most of the collection's experiments

Genes with a site, most supported first, continued:
LOC105373682, ENSG00000254552, PHOSPHO2, CFAP210, ENSG00000213160, LOC124900531, ENSG00000213148, ATF2, MIR933, AC096649.1, HOXD8, IFT70A, RBM45, FKBP7, ITPRID2, ITGAV, ORC2, ENSG00000183308, FZD7, AC069148.1, ENSG00000226261, AC064836.2, ABCB6, FARSB, USP40,
NDUFA10, ENSG00000289555, ATG4B, THAP4, SOX12, NRSN2, FAM110A, AL359916.1, NOP56, MIR1292, FLRT3, THBD, LINC01431, XPOTP1, AHCY, GGT7, MMP24OS, ENSG00000235214, CPNE1, EPB41L1, CTNNBL1, SRSF6, ENSG00000288000, SGK2, PKIG,
SLPI, PLTP, AL162458.1, NCOA5, LINC01273, RN7SL672P, APCDD1L-DT, LSM14B, ENSG00000289236, GMEB2, MHENCR, AJ009632.1, USP25, CXADR, ENSG00000236677, DOP1B, HLCS-AS1, AGPAT3, ENSG00000236519, THAP7, THAP7-AS1, YDJC, MAPK1, SPECC1L, SPECC1L-ADORA2A,
KIAA1671-AS1, MIATNB, ENSG00000276991, LINC01638, AL022313.4, CYTH4, SMDT1, TTLL12, PRR5, CHKB-DT, ARSA, ENSG00000289244, RPL23AP82, THUMPD3-AS1, MTMR14, OGG1, TTLL3, TATDN2, ENSG00000289763, SEC13, IQSEC1, NUP210, STT3B, ENSG00000288926, ARPP21-AS1,
LRRFIP2, CTNNB1, SETD2, ENSG00000227398, PRKAR2A, PRKAR2A-AS1, RRP9, UQCC5, NEK4, PRICKLE2, KBTBD8, AC020655.1, TFG, ENSG00000239455, SLC35A5, ATG3, RMP64, NEPRO-AS1, SPICE1, ENSG00000285943, COPG1, ENSG00000206417, ACAD11, MRAS, FAIM,
PIK3CB, FOXL2, LOC101928105, SLC33A1, ENSG00000284952, LOC105374174, PTX3, TRIM59, TRIM59-IFT80, PRKCI, ATP11B, ENSG00000240063, LINC00885, ENSG00000289219, FBXO45, WDR53, SLBP, HTT-AS, GRPEL1, RPL31P25, AC110790.1, PGM2, ATP10D, ENSG00000286294, FIP1L1,
ENSG00000282278, ENSG00000272969, ENSG00000251685, ODAPH, ABRAXAS1, H2AZ1, ENSG00000245322, SLC39A8, ENSG00000251312, ARLN, MGST2, SMARCA5, ENSG00000245112, OTUD4, PLRG1, WWC2, WWC2-AS2, CENPU, PDLIM3, MRPL36, TENT4A, AC027335.1, DNAH5, BASP1, BASP1-AS1,
SLC1A3, LINC02104, RPL37, DEPDC1B, ENSG00000287434, DIMT1, ENSG00000269961, ERBIN, ENSG00000248846, PIK3R1, ANKRD31, F2RL2, ATG10, XRCC4, TMEM167A, ENSG00000224032, SNORA13, SNCAIP-AS3, RAD50, IL4, TCF7, AC005355.1, PITX1, AC008406.3, YIPF5,
MFAP3, FAM114A2, CLINT1, LINC01847, CCNG1, RARS1, DDX41, PHYKPL, MAML1, WRNIP1, PXDC1, RPP40, FARS2-AS2, DSP, DSP-AS1, RANBP9, GMNN, H3C1, H3C9P, ENSG00000290055, H2BC14, H2AC14, ENSG00000176933, ZSCAN23, SCAND3,
MICB, C6orf47, ENSG00000263020, AGPAT1, GPSM3, RPS10, RPS10-NUDT3, MIR7111, BRPF3, ENSG00000246982, SCIRT, TMEM63B, MRPL14, NFKBIE, CDC50A, IRAK1BP1, TENT5A, SYNCRIP, ENSG00000271793, LIN28B, PDSS2, Z99289.2, NT5DC1, LOC124901385, ZUP1,
HSF2, VNN3P, RPS12, TBPL1, MAP7-AS1, PHACTR2, ENSG00000276680, RAB32, LRP11, ENSG00000285991, RAET1K, PLEKHG1, ENSG00000226193, SOD2, SNX8, WIPI2, ZNF12, ICA1, ENSG00000229970, ENSG00000244239, BZW2, HOXA-AS3, FKBP14, RP9P, VPS41,
POLM, ENSG00000290107, ENSG00000224547, ENSG00000272693, LOC100996437, HSPB1, ENSG00000289059, CCDC146, ENSG00000214439, ENSG00000291121, FZD1, GNG11, CYP3A43, MBLAC1, AC073842.2, NFE4, ENSG00000243193, DLD, ENSG00000243243, NRF1, AC078846.1, AGBL3, NUP205, TRBV30, ENSG00000289938,
ENSG00000270729, ENSG00000286171, AC073140.2, ZNF398, LOC155060, NOS3, KMT2C, RP1L1, STC1, FGFR1, ENSG00000228801, LYN, BPNT2, CHD7, SGK3, CSPP1, COPS5, LACTB2, XKR9, ENSG00000285579, RDH10, PEX2, ENSG00000288756, ZC2HC1A, ENSG00000286675,
FABP5, ENSG00000254027, IMPA1, INTS8, ENSG00000253582, EMC2, LINC02855, ZHX2, ENSG00000272384, ZHX1, LOC101927588, MIR1208, ZFAT, AC040914.1, CHRAC1, GRINA, ZNF34, KANK1, INSL4, UHRF2, PSIP1, DENND4C, NOL6, ENSG00000287287, AL512604.3,
EBLN3P, SHB, ENSG00000180071, ENSG00000204860, TJP2, SMC5, ENSG00000268364, LINC01504, RPS20P25, S1PR3, SPTLC1, FAM120AOS, FKTN, FKTN-AS1, PALM2AKAP2, RABEPK, ENSG00000229582, CDK9, PIP5KL1, DNM1, GOLGA2, SWI5, CERCAM, NTMT1, RPL7A,
CACFD1, MRPS2, PIERCE1, MAN1B1, MAN1B1-DT, CD99P1, MIR6089, LINC03112, RNU6-800P, HCCS, HCCS-DT, ACOT9, BCOR, MAOA, UXT, UXT-AS1, WDR13, AC231533.1, GPKOW, SMC1A, RIBC1, OPHN1, ERCC6L, RPS4X, BEX3,
COL4A6, WDR44, UBE2A, NKAP, ENSG00000282933, UTP14A, RAP2C, RTL8C, MAMLD1, CMC4, UTY, SAMD11, SKI, CEP104, DFFB, ZBTB48, ENSG00000238290, EIF2S3P1, ENSG00000227634, MIR34AHG, LNCTAM34A, SPSB1, CLSTN1, TARDBP, SPEN-AS1,
CPLANE2, NECAP2, ECE1, ENSG00000284657, PAQR7, ARID1A, ATP5IF1, GMEB1, SRSF4, ENSG00000229167, KPNA6, CLSPN, AL356379.2, LOC100128362, AL391730.2, ZMYND12, PPCS, SVBP, SLC6A9, KIF2C, LINC01144, EPS15-AS1, MIR4781, LOC101926907, USP1,
ROR1-AS1, RAVER2, ENSG00000284882, ODF2L, SH3GLB1, PKN2, PKN2-AS1, LRRC8D, ENSG00000272931, BTBD8, DR1, FNBP1L, DPH5, DPH5-DT, EEIG2, EPS8L3, ENSG00000286185, NOTCH2NLC, ENSG00000206828, LINC00869, CFAP141, ARHGEF2-AS1, SSR2, LOC105371729, GLMP,
MRPL24, LOC101928264, PEA15, KLHDC9, NUF2, SFT2D2, ENSG00000120341, NPL, ENSG00000273004, DENND1B, ENSG00000229989, KIF14, DDX59, DDX59-AS1, RABIF, PPP1R15B, ENSG00000288934, AL023754.2, RCOR3, NSL1, TATDN3, ENSG00000235182, ANGEL2, CAPN8, ENAH,
ENSG00000289602, SRP9, LINC01703, PSEN2, ENSG00000288674, OBSCN-AS1, C1orf198, SPRTN, EXOC8, EGLN1, ENSG00000224436, RN7SL299P, NTPCR, COA6, COA6-AS1, TARBP1, ENSG00000286263, AL359764.2, ADSS2, SMYD3, ENSG00000286747, LOC124900291, MEIG1, PIP4K2A, AL512598.1,
PDSS1, SELENOOLP, ENSG00000279212, ZNF37A, ENSG00000283930, PARGP1, TIMM23, CISD1, UBE2D1, VPS26A, MICU1, MCU, RPS24, UBTD1, ENTPD7, AL133353.1, PPRC1, CUEDC2, SLK, ENSG00000289744, GSTO2, MIR4482, XPNPEP1, DUSP5, CASP7,
ENSG00000228169, FAM204A, MCMBP, ENSG00000288757, UROS, MKI67, RIC8A, HRAS, TOLLIP, CNGA4, TRIM66, RPL27A, PDE3B, CCDC34, BDNF, WT1, ENSG00000255427, LDLRAD3, ENSG00000254427, PHF21A, LOC101928894, AC021573.1, NR1H3, PSMC3, FNBP4,
NUP160, RTN4RL2, TIMM10, LGALS12, SPINDOC, ENSG00000288852, TRMT112, FRMD8, RAB1B, DPP3, AP001885.2, NUDT8, MIR3165, ARAP1-AS2, THAP12, GVQW3, NDUFC2, NDUFC2-KCTD14, ANKRD42, AP003059.2, CHORDC1, ENSG00000280367, SESN3, MTMR2, MMP7,
ACAT1, TIMM8B, SDHD, ENSG00000255292, MPZL3, SLC37A4, DPAGT1, RNF26, CHEK1, KCNJ5-AS1, ENSG00000256540, TPI1, RPS20P28, ZNF705A, LINC00612, A2M-AS1, PYROXD1, KRAS, SSPN-AS1, ITPR2, LOC124902923, SENP1, LMBR1L, MIR1293, DIP2B,
ENSG00000257389, TNS2-AS1, CALCOCO1, COQ10A, LOC124902947, CTDSP2, RAP1B, ENSG00000289173, KRR1, E2F7, ACSS3, ALX1, ATP2B1, ATP2B1-AS1, ENSG00000257345, VEZT, FGD6, WASHC4, TMEM116, AC073575.2, AC079384.1, FBXO21, PEBP1, COX6A1, ENSG00000111780,
NRAV, UNC119B, P2RX7, DDX55, AC068790.5, CCDC92, SCARB1, ANKLE2, MIPEPP3, LOC101928764, AL138966.2, MTIF3, AL627232.1, RFXAP, LINC00571, VWA8, VWA8-AS1, CCDC122, LACC1, PHF11, SUGT1, SUGT1-DT, MIR759, FBXL3, MYCBP2-AS1,
AC001226.1, GPR180, UGGT2, AL442067.3, ITGBL1, TEX30, NAXD, NAXD-AS1, ANKRD10, LAMP1, TRAC, PSMB5, SNX6, BAZ1A, LOC112268136, L2HGDH, NIN, AL133485.3, JKAMP, DHRS7, PRKCH, LINC03033, LINC01303, SNAPC1, RHOJ,
DCAF5, MAP3K9, AF111167.1, ALKBH1, SLIRP, DIO2, CEP128, ATG2B, GSKIP, TRMT61A, ENSG00000260285, ADSS1, CDCA4, JAG2, CRIP2, ENSG00000262728, ARHGAP11A-SCG5, ARHGAP11A, KATNBL1, BUB1B, ENSG00000279409, KNSTRN, CHST14, CCDC32, DNAJC17,
ZFYVE19, VPS39, ENSG00000261002, DTWD1, LEO1, PIGB, PIGBOS1, NEDD4, MINDY2, MINDY2-DT, CIAO2A, OAZ2, PIF1, GLCE, BBS4, HIGD2B, CD276, PML, PRMT2IP, AC105137.2, CIMAP1C, LOC101929408, IDH3A, ENSG00000289704, AP3B2,
C15orf40, ENSG00000288850, ENSG00000291212, MIR3175, ARRDC4, AC015712.1, GCAWKR, LOC124903567, TARS3, CAPN15, ENSG00000277142, ANTKMT, KCTD5, ENSG00000279901, ENSG00000260350, EMP2, ZC3H7A, AC010654.1, ENSG00000175604, NDE1, CEP20, RPS15A, TMC7, CDR2, CDR2-DT,
SMG1P1, RRN3P3, ENSG00000291060, USP31, TBX6, ZNF771, BCKDK, AC026471.4, LOC102723323, MIR3935, KATNB1, PHAF1, EXOSC6, ENSG00000261227, GLG1, MBTPS1, ENSG00000260018, MVD, SNAI3-AS1, PAFAH1B1, PSMB6, LOC105371508, MPDU1, MPDU1-AS1, SHBG,
TMEM220, TMEM220-AS1, ENSG00000285220, MED9, ENSG00000154874, ENSG00000291090, EPN2, MAPK7, NLK, POLDIP2, VMA12, ENSG00000258924, TRAF4, DHRS13, ENSG00000277511, C17orf75, PIGW, MYO19, ENSG00000289110, PSMB3, CSF3, ODAD4, SLC25A39, LOC124904009, EFTUD2,
DNAAF19, HEXIM2-AS2, MAPT, AC018521.2, TMEM100, MKS1, LOC105371841, RPS6KB1, PPM1D, ICAM2, ENSG00000237854, LOC124904048, ENSG00000291214, ATP5PD, KCTD2, JPT1, WBP2, LOC105274304, ENSG00000289182, ASPSCR1, PTPRM, MTCL1, ENSG00000263627, ENSG00000280302, ENSG00000289550,
SEH1L, RPL23AP77, TRAPPC8, ATP5F1A, ARK2N, PIAS2, IER3IP1, ENSG00000267228, ENSG00000286583, PTGR3, RBFA, MIER2, MED16, RNU6-9, POLR2E, STK11, MBD3, OAZ1, ENSG00000273734, SLC39A3, ENSG00000267001, FZR1, EBI3, SAFB2, SAFB,
ENSG00000284490, ENSG00000279827, ZNF317, ZNF426, ZNF426-DT, AC011511.3, CDKN2D, ZNF653, ENSG00000267477, ENSG00000269693, C19orf53, AC008686.1, AKAP8, AC005785.1, DPY19L3, DPY19L3-DT, LSM14A, USF2, HSPB6, SPINT2, MAP4K1, EIF3K, SUPT5H, EID2, SERTAD3,
ARHGEF1, KCNN4, ZNF155, ZNF284, ZNF226, AC138470.2, CEACAM16-AS1, ERCC2, EML2, LOC93429, DACT3-AS1, ARHGAP35, SAE1, BCAT2, NUCB1, ENSG00000269706, PIH1D1, ALDH16A1, MED25, POLD1, MBOAT7, LENG9, ENSG00000267110, ZNF586, ZNF552,
ZNF417, ENSG00000269476, ZNF606, ZNF606-AS1, SLC27A5, TRAPPC12, AC099344.2, E2F6, RNA5SP85, AC009486.1, AC013267.2, ASXL2, ZNF513, LCLAT1, SLC30A6, SLC30A6-DT, PRKD3-DT, QPCT, CYP1B1, MAP4K3-DT, CHAC2, PAPOLG, SANBR, B3GNT2, TEX261,
LOC105374796, ENSG00000258881, LOXL3, MAT2A, RNF103, FAHD2A, AC021188.1, RPL31, AC016738.1, IL33R, ST6GAL2, SOWAHC, CKAP2L, ENSG00000287165, WASH2P, TSN, POLR2D, R3HDM1, MCM6, GRB14, NOSTRIN, SLC25A12, PMS1, ORMDL1, FTCDNL1,
SPATS2L, SNORD70B, NDUFS1, EEF1B2, AC083900.1, IDH1, IDH1-AS1, RPE, FN1, ENSG00000230695, AC122136.1, ENSG00000233868, SCYGR1, ARMC9, DGKD, MAB21L4, LOC105373974, PSMF1, AL110114.1, SNRPB, DDRGK1, SMOX, CDS2, SHLD1, CRLS1,
MCM8-AS1, PLCB4, SNAP25-AS1, HM13, TPX2, ENSG00000289492, MAPRE1, CDK5RAP1, ENSG00000288878, MAP1LC3A, TP53INP2, NCOA6, GDF5, SPAG4, RBM12, AL035420.3, DLGAP4, DHX35, ENSG00000261431, AL023803.3, HNF4A-AS1, MIR3646, ENSG00000226243, SYS1, SYS1-DBNDD2,
PPP1R3D, CDH4, TAF4, PSMA7, SS18L1, ENSG00000275437, OGFR, ZNF512B, PCMTD2, NRIP1, AJ009632.2, MIR155HG, SCAF4, CFAP298, CFAP298-TCP10L, GET1-SH3BGR, MIR6070, CSTB, UBE2G2, PCNT, PRMT2, IL17RA, AC000068.2, ZNF74, RSPH14,
LOC124900476, ENSG00000215464, ZNRF3, ZMAT5, UQCR10, TBC1D10A, RNU6-564P, AC004832.4, MORC2, TUG1, PRR14L, ENSG00000288777, EIF3L, TMEM184B, ST13, XPNPEP3, ZC3H7B, CENPM, WBP2NL, NUP50, NUP50-DT, ATXN10, MOV10L1, BRPF1, CIDEC,
NR2C2, RNU6-454P, FBXL2, LOC124909362, GOLGA4-AS1, WDR48, SCN11A, ZNF620, ZNF502, LARS2, PTPN23, PTPN23-DT, CELSR3, INKA1, ENSG00000242849, STAB1, GLT8D1, SPCS1, APPL1, HESX1, THOC7, TMF1, CRYBG3, ENSG00000282527, AC026100.1,
COL8A1, NECTIN3, ENSG00000242242, ATP6V1A, ENSG00000288896, POGLUT1, FAM162A, MIX23, ATP2C1, DNAJC13, ENSG00000240216, WWTR1, ENSG00000240875, MLF1, MLF1-DT, ZMAT3, PARL, RPSAP31, ENSG00000283765, POLR2H, ENSG00000226652, OPA1, EEF1A1P23, ENSG00000231770, ENSG00000290762,
RN7SL738P, TACC3, TMEM129, LETM1, MXD4, MRFAP1L1, AFAP1, LOC389199, TAPT1, TAPT1-AS1, LCORL, KLF3, ENSG00000231160, UBE2K, NIPAL1, CNGA1, UGT2B11, UGT2B28, USO1, CCNG2, HELQ, MRPS18C, BMPR1B, CISD2, PLA2G12A,
LOC105377366, LINC02615, LINC03140, AC097658.3, RN7SL446P, ENSG00000288637, GALNT7-DT, CFAP97, ENSG00000248925, PDCD6, PDCD6-AHRR, CLPTM1L, ENSG00000286388, RN7SKP73, GUSBP1, TTC23L, TTC23L-AS1, DAB2, ENSG00000248668, CENPK, CENPH, ENSG00000280187, OCLN, MSH3, DHFR,
ADGRV1, NUDT12, TICAM2, ENSG00000249249, ENSG00000250602, FBN2, MIR3936, IRF1, C5orf15, XTBD1, TXNDC15, MACROH2A1, AC026691.1, SLC25A48, VTRNA2-1, Vault-3, CXXC5, CSF1R, RNF145, LINC01932, SPDL1, NPM1, LOC105377727, SFXN1, FAF2,
LMAN2, FAM193B, ENSG00000272459, MRNIP, MRNIP-DT, RNF130, LINC01962, SNORD96A, ENSG00000233937, AL033381.2, RPS25P7, RIOK1, CAGE1, PAK1IP1, C6orf52, ENSG00000285639, MYLIP, KIF13A, ENSG00000227803, ENSG00000289981, CMAHP, ZNF322, H2AC11, LINC01012, ENSG00000204709,
RN7SL471P, AL645939.5, ENSG00000237775, MICB-DT, ATP6V1G2-DDX39B, ENSG00000286974, TAP2, TAPBP, ILRUN, ILRUN-AS1, ATP6V1FP1, NFYA, PEX39, PPP2R5D, PPP2R5D-DT, YIPF3, AL136131.3, SLC35B2, BAG2, ENSG00000226803, ENSG00000290002, MYO6, ENSG00000230309, PHIP, AL356776.2,
ORC3, RARS2, RNGTT, ENSG00000289931, USP45, ENSG00000284999, RPF2, RWDD1, ENSG00000289304, FAM184A, SNORD101, LOC128092253, PDE7B, SHPRH, LOC645967, AKAP12, SNX9, ENSG00000112541, LINC00602, AL596442.2, FAM120B, PDCD2, PDGFA-DT, GPER1, EIF2AK1,
INTS15, PHF14, ETV1, CDCA7L, GSDME, OSBPL3, CBX3, HNRNPA2B1, ENSG00000251802, STK17A, TMED4, AC004938.2, IGFBP3, TBL2, RHBDD2, POR, MIR4651, SNORA14A, AC003988.1, TMBIM7P, VPS50, TFPI2, ENSG00000234695, PPP1R9A, ASNS,
BAIAP2L1, SMURF1, ARPC1B, CUX1, PMPCB, CAV2, CADPS2, ENSG00000289434, IMPDH1, ENSG00000242588, COPG2, AC234644.2, MKLN1-AS, WDR91, WEE2-AS1, NUB1, NOM1, MFHAS1, MSRA, ENSG00000260093, AC034111.2, MTMR9, AF131216.4, FAM167A, PSD3-AS1,
PTK2B, EXTL3, RBPMS, RBPMS-AS1, ZNF703, PLPP5, GOLGA7, ENSG00000289275, ATP6V1H, CHCHD7, PLAG1, PPP1R42, ARFGEF1, ARFGEF1-DT, SLCO5A1, SLCO5A1-AS1, MSC-AS1, UBE2W, ENSG00000258677, ENSG00000286113, TMEM70, LY96, CASC9, SNX16, LINC02235,
CPNE3, AC084346.1, RPL30, ENSG00000288752, PABPC1, ENSG00000248050, HAS2, DERL1, C8orf76, LINC00964, AC100822.1, DENND3, ZFTRAF1, ZNF250, VLDLR, VLDLR-AS1, ERMP1, BRD10, MIR4665, SNAPC3, PLIN2, SMU1, DCTN3, RNU4-53P, GRHPR,
ENSG00000229273, GLIDR, APBA1, AL162412.1, ANXA1, RMI1, CDK20, ENSG00000290644, PTPDC1, ERCC6L2-AS1, ERCC6L2, TBC1D2, UGCG, ENSG00000225513, ZFP37, ENSG00000226604, TLR4, ENSG00000285082, MEGF9, PDCL, RPL35, HSPA5, HSPA5-DT, TOR2A, SH2D3C,
EEIG1, GLE1, SET, PHYHD1, C9orf78, USP20, TMEM250, SNAPC4, NPDC1, SLC25A6, FAM9B, MSL3, CDKL5, ENSG00000214111, ENSG00000238123, MED14, ENSG00000234636, NDUFB11, RBM10, FTSJ1, ENSG00000288908, MAGIX, ENSG00000286181, ENSG00000290184, GSPT2,
MAGED1, TSR2, NBDY, IGBP1, KIF4A, PDZD11, LOC105373244, ATRX, TAF9B, TRMT2B, PRPS1, COL4A5, IL13RA1, THOC2, ZDHHC9, FIRRE, MOSPD1, ENSG00000291054, NSDHL, CETN2, GDI1, FAM3A, RPS4Y1, AC006040.1, KDM5D,
KDM5D-DT, UBE2J2, RER1, NPHP4, PGD, SPEN, LINC01783, RNU1-5P, AL445648.1, PDIK1L, NR0B2, ENSG00000290123, AL357500.1, SDC3, AL136115.1, ZMYM6, ENSG00000271741, KIAA0319L, MTF1, ENSG00000230955, PABPC4, HEYL, ELOVL1, ENSG00000288772, KDM4A,
ENSG00000284989, ENSG00000227857, MOB3C, SPATA6, FAF1, TXNDC12, DNAI4, ENSG00000289394, SLC35D1, TYW3, ZZZ3, DNAJB4, RNA5SP22, ENSG00000271576, SYDE2, ZNHIT6, CDC7, ENSG00000224093, LINC01776, S1PR1, SLC25A24, ENSG00000280186, KCNC4, KCNC4-DT, NUDT17,
LOC128071544, GPHRB, MRPS21, C1orf56, AL450992.1, S100A12, FCRLA, RN7SL466P, CREG1, GORAB, GORAB-AS1, RABGAP1L-DT, MRPS14, AL390718.1, EDEM3, IPO9, IPO9-AS1, ELF3, ENSG00000234678, ENSG00000224671, PIK3C2B, UTP25, IARS2, TP53BP2, ENSG00000288999,
CDC42BPA, RPS18P3, WNT9A, RHOU, ENSG00000223393, GNPAT, FSAF1, MAP3K21, SLC35F3, RPS15P2, AL355472.2, LNCATV, ERO1B, SCCPDH, PGBD2, LARP4B, PFKP, FBH1, ANKRD16, CELF2, ENSG00000237470, MINDY3, ENSG00000290535, SEPTIN7P9, ENSG00000230555,
ALOX5, TIMM23B-AGAP6, TIMM23B, PARG, EGR2, CCAR1, LOC101928994, FAM241B, ENSG00000231471, CAMK2G, VCL, AL603756.1, NUTM2A-AS1, LINC00863, AL138767.1, PAPSS2, IFIT5, PCGF5, TNKS2, TNKS2-DT, SLC35G1, ZNF518A, AC021037.1, GOT1, GOT1-DT,
DNMBP-AS1, HIF1AN, TRIM8, SFR1, ENO4, BCCIP, BNIP3, AL451069.2, MTG1, MIR6743, FHIP1B, SMPD1, ENSG00000255159, BMAL1, ENSG00000290083, AC021269.3, SERGEF, SAAL1, ENSG00000255254, WT1-AS, ENSG00000278822, MTCH2, AGBL2, TMEM109, VWCE,
MYRF, AP003064.2, EEF1G, ENSG00000289562, PLCB3, FAUP4, BANF1, EIF1AD, ENSG00000255517, CTSF, RAD9A, PITPNM1, CTTN, ENSG00000246889, PGM2L1, AP001085.1, MIR548AL, ARRB1, UVRAG, TAF1D, ENSG00000245552, ALKBH8, CUL5, AP003307.1, DIXDC1,
IL18, TTC12, TTC12-DT, CADM1, ATP5MG, ENSG00000285827, ENSG00000255121, ENSG00000263873, TBCEL, AP002762.3, ZNF202, ENSG00000290080, OR6M2P, ENSG00000290781, OR8D1, SPA17, SIAE, ENSG00000289631, ENSG00000288907, DDX25, PUS3, DCPS, TIRAP-AS1, ST3GAL4, FLI1,
MIR3649, DCP1B, AC005342.1, PARP11, FERRY3, RAD51AP1, ENSG00000272921, CHD4, CDCA3, ENSG00000111671, RPL13P5, ATN1, FOXJ2, PHC1, AC006581.2, APOLD1, HEBP1, HTR7P1, AC023790.2, LMNTD1, STK38L, ENSG00000290042, CCDC91, AC022364.1, FLJ13224,
PUS7L, IRAK4, TMEM117, KANSL2, LARP4, SLC11A2, ENSG00000257649, ENSG00000257808, SMUG1, ZC3H10, ENSG00000257303, NEMP1, ENSG00000225422, AC073530.1, CAND1, NUP107, LOC100507250, RAB3IP, ATXN7L3B, AC025257.1, RLIG1, NOPCHAP1, CKAP4, ABTB3, SSH1,
USP30, PPTC7, MYL2, HECTD4, PLBD2, FBXW8, RFC5, BICDL1, GCN1, AC084018.1, LINC01089, RILPL1, TMED2, ENSG00000247373, NCOR2, LATS2, ZDHHC20, ENSG00000289827, NBEA, FOXO1, RAP2A, EFNB2, ARGLU1, F7, F10-AS2,
TTC5, AL356019.1, DAD1, PRKD1, STRN3, ENSG00000258474, GMFB, MAPK1IP1L, KTN1-AS1, TOMM20L, ENSG00000258658, MAX, TTC9, TTC9-DT, ENSG00000259115, ENSG00000275630, DCAF4, RIOX1, ALDH6A1, LIN52, MLH3, ANGEL1, GTF2A1, GTF2A1-AS1, OTUB2,
SNHG10, BDKRB2, ENSG00000258691, AL132796.2, BEGAIN, TRAF3, IVD, SNAP23, STARD9, TMEM62, COXFA4L3, AC090527.3, MYEF2, CTXN2, CEP152, ENSG00000259700, SECISBP2L, FAM227B, TRPM7, LOC128092252, MIR7973-1, MIR7973-2, ENSG00000259709, RNF111, CCNB2,
GCNT3, USP3-AS1, CSNK1G1, PLEKHO2, ENSG00000249240, MAP2K5-DT, ENSG00000260007, CORO2B, PKM, LOXL1-AS1, COX5A, AC105020.6, ENSG00000278991, TSPAN3, IREB2, TMED3, BCL2A1, CPEB1-AS1, WHAMM, HDGFL3, MIR7706, ZNF774, HDDC3, AC068831.6, FAM169BP,
ENSG00000259424, SELENOS, POLR3K, SNRNP25, RHBDL1, UBE2I, AC120498.9, TELO2, SYNGR3, PAQR4, AC004233.1, ZNF75A, ENSG00000263212, ROGDI, AC018767.1, NUBP1, ENSG00000289073, CLEC16A, SYT17, IQCK, COG7, LOC124903667, ARHGAP17, ENSG00000260714, ENSG00000262587,
LCMT1P1, MIR4519, ZNF267, LOC100421259, ZNF423, AKTIP, BBS2, CES4A, NOL3, EDC4, SLC7A6OS, PRMT7, PDXDC2P-NPIPB14P, PDXDC2P, ENSG00000290709, TAT-AS1, DHX38, TXNL4B, ZFP1, RN7SKP190, KLHL36, MIR5093, AC092127.1, AC093519.2, SPIRE2,
TCF25, TIMM22, OVCA2, AC090617.10, SGSM2, MED11, AC091153.4, ENSG00000227495, NUP88, RPAIN, EIF5A, FXR2, CYB5D1, NAA38, AC118755.1, LINC02093, CDRT8, COPS3, SHMT1, ENSG00000262074, SLC47A1, ALDH3A1, AC015726.1, AC104564.4, AC023389.1,
AC011840.3, ENSG00000279431, CRLF3, ENSG00000278977, TOP2A, STAT3, NAGLU, ENSG00000266929, ENSG00000288909, GRN, ENSG00000267278, KANSL1, CDC27, TBKBP1, SP2, ENSG00000264920, PNPO, ENSG00000234494, HOXB6, CALCOCO2, ZNF652, ZNF652-AS1, ENSG00000250282, LUC7L3, TOB1,
TOB1-AS1, TOM1L1, ENSG00000280233, LPO, LOC100996660, AC025048.7, TLK2, STRADA, RGS9, VCF1, MTNAP1, RHBDF2, TK1, AFMID, SOCS3, SOCS3-DT, BAIAP2-DT, SLC38A10, RENO1, ARHGDIA, MAFG-AS1, LINC01970, NARF, NARF-AS2, TBCD,
RALBP1, PPP4R1, MPPE1, AP001269.4, AP005131.2, SNRPD1, IMPACT, SNORD58B, SEC11C, ENSG00000264845, ENSG00000275827, MISP, ARHGAP45, DAZAP1, REEP6, PCSK4, UQCR11, ENSG00000267059, ABHD17A, DOT1L, AC092068.2, THOP1, CACTIN, ZBTB7A, UBXN6,
AC011498.1, SLC25A23, TNFSF9, ARHGEF18, ENSG00000267852, HNRNPM, LOC124900430, QTRT1, ECSIT, MRI1, IL27RA, AC022098.2, ADGRL1-AS1, RAB8A, USE1, MAP1S, MPV17L2, UPF1, ENSG00000266904, ZNF56P, ZNF675, GARRE1, ZFP14, ZNF529, ZNF529-AS1,
ZNF527, ZFP30, C19orf33, PSMD8, SPRED3, EID2B, AC011500.3, RAB4B, ENSG00000171570, ERF, ENSG00000268643, ENSG00000267188, ZNF229, DMWD, FOXA3, EHD2, CARD8, SNRNP70, DKKL1, FLT3LG, ENSG00000273189, FCGRT, BCL2L12, IRF3, ENSG00000269352,
AC008655.2, ZNF616, LOC122539214, IL11, ZNF17, ZNF211, ZNF776, UBE2M, ENSG00000267858, COLEC11, ENSG00000290023, AC106875.2, CYRIA, CAD, LBH, FEZ2, PRKD3, EML4, EML4-AS1, FOXN2, LOC105374593, CFAP36, FANCL, AC007250.1, FAM161A,
ENSG00000289247, ZNF638, BOLA3, BOLA3-DT, WBP1, TMSB10, AC022210.2, PARTICL, IMMT, MIR4435-1, ANKRD39, LONRF2, SLC67A2, TMEM182, SEPTIN10, BUB1, LOC105373554, ENSG00000289982, MMADHC, MMADHC-DT, BAZ2B, GORASP2, CIRSR, SCRN3, HNRNPA3,
AC079305.3, MIR4444-1, IFT70B, ENSG00000260742, SLC40A1, HIBCH, SUMO1, BMPR2, AC064836.3, FAM117B, ATIC, CATIP-AS1, ENSG00000288819, BCS1L, ZNF142, PRKAG3, CFAP65-AS1, SCG2, ITM2C, AC017104.1, RNU6-107P, AGAP1, CAPN10, CAPN10-DT, FARP2,
BOK, CDC25B, AL354824.1, BTBD3, ESF1, NDUFAF5, LINC00656, NAPB, ENSG00000279322, DNMT3B, CHMP4B, ZNF341-AS1, ACSS2, EDEM2, ENSG00000279253, CEP250, TGIF2, PLCG1, PLCG1-AS1, FITM2, YWHAB, AL008725.1, PI3, SNX21, PCIF1,
CSE1L, CSE1L-DT, PARD6B, ZFP64, PMEPA1, NKILA, PRELID3B, EDN3, HEMK2, CCT8, SIM2, PSMG1, LCA5L, C2CD2, ENSG00000228709, PEX26, AC016027.1, ENSG00000288683, UFD1-AS1, C22orf39, MIR4761, LINC01637, LOC107985532, YPEL1, AC244250.1,
ENSG00000253822, GUSBP11, ENSG00000290440, KIAA1671, LRP5L, TPST2, Z99774.1, ENSG00000275942, THOC5, AC004882.3, LIMK2, RFPL2, SLC5A4-AS1, MB, MPST, LGALS1, POLR2F, C22orf23, RPS19BP1, NDUFA6, NDUFA6-DT, AL021878.2, TCF20, PARVB, PANX2,
TRABD, RABL2B, ENSG00000144455, EGOT, ENSG00000276678, TIMP4, CCDC174, AC090945.1, SLC4A7, ENSG00000283563, ENSG00000287774, LINC01985, CMTM6, EXOG, C3orf86P, CCR3, LRRC2-AS1, C3orf62, ENSG00000273356, ARHGEF3, KCTD6, ARL6IP5, MIR1284, LINC00506, ZNF654,
LOC128031834, C3orf38, ARL13B, ABI3BP, BOC, USF3, AC126182.3, CCDC14, SLC41A3, TXNRD3, AC112482.2, EEFSEC, H1-10, NUDT16, CPNE4, NPHP3, NPHP3-AS1, NPHP3-ACAD11, FOXL2NB, PFN2, RNA5SP146, GFM1, RARRES1, LOC100287290, PPM1L,
ENSG00000260572, ACTRT3, AC078802.1, ENSG00000287899, NLGN1-AS1, MFN1, LOC124906348, ENSG00000234076, IL1RAP, UBXN7, ZNF141, AC079140.6, POLN, HAUS3, ENSG00000290263, EVC, KLF17P2, ZBED11, ENSG00000288606, QDPR, NCAPG, DCAF16, ARAP2, ARAP2-AS1, AC108471.3,
RBM47, ENSG00000289761, UCHL1, UCHL1-DT, SRD5A3, ENSG00000288695, AC013724.1, ENSG00000215110, AREG, SHROOM3, CNOT6L, ENSG00000289379, ENSG00000239793, HNRNPD, ENSG00000272677, DNAJB14, TBCK, AIMP1, SEC24B, SEC24B-AS1, CASP6, ENSG00000288685, BLTP1, BBS12, ENSG00000224786,
ELMOD2, FHDC1, FGA, CDKN2AIP, LPCAT1, MED10, ENSG00000287031, MYO10, DNAJC21, CARD6, AC008875.1, IL6ST, IL6ST-DT, MAP3K1, LOC105378998, TILRLS, CCDC125, GTF2H2C, MRPS27, FOXD1, ENSG00000271714, IQGAP2-AS1, MIR2277, GPR150, ERAP1,
ENSG00000272523, ENSG00000289260, CCDC112, RAPGEF6, SHROOM1, VDAC1, AC008608.2, AC034206.1, CXCL14, SMAD5, ENSG00000275646, ENSG00000277524, FAM13B, PFDN1, DIAPH1-AS1, HDAC3, PCDH1, LINC01844, MIR5197, ARHGEF37, PPARGC1B, GALNT10, HAVCR1, EBF1, MAT2B,
FBXW11, ENSG00000288799, CREBRF, MSX2, RUFY1, ENSG00000250222, SNORD95, FOXQ1, SERPINB6, ENSG00000272277, ENSG00000260239, TPMT, KDM1B, RIPOR2, H1-2, H2BC4, H2BC8, H2AC8, H2BC11, ENSG00000286819, Z98745.2, ENSG00000225173, ZNF311, ENSG00000270896, FLOT1,
ENSG00000272273, SNORD84, ZBTB12, ENSG00000250264, PSMB9, BAK1, SMIM29-AS1, TBC1D22B, TMEM217, TMEM217B, ENSG00000237947, OARD1, MRPS10, KLHDC3, MEA1, XPO5, POLH, CD2AP, ENSG00000270761, LOC730101, ZNF451, TMEM30A-DT, TPBG, ENSG00000286875, NT5E,
PM20D2, PM20D2-AS1, NDUFAF4, POPDC3, OSTM1, AFG1L, WASF1, ENSG00000237234, ENSG00000234117, NUS1, ENSG00000289372, RNF146, PEX7, ENSG00000257065, FBXO30, EPM2A-DT, ENSG00000289045, KATNA1, RAET1E-AS1, ENSG00000216621, ENSG00000218996, SYNE1-AS1, SERAC1, GTF2H5, SLC22A3,
RBAK, RBAK-RBAKDN, MIR589, FBXL18, VWDE, CRPPA, SNORA63, LSM5, AVL9, TBX20, ENSG00000289335, EEPD1, CDK13, ENSG00000259826, ENSG00000290065, BLVRA, URGCP, ENSG00000279853, SEC61G, SEC61G-DT, CRCP, ENSG00000290090, ENSG00000232546, EIF4H, GTF2IRD2B,
TMEM120A, GSAP, CACNA2D1, GATAD1, RNU6-532P, AGFG2, AC005086.2, SH2B2, POLR2J2, POLR2J2-UPK3BL1, RNU6-1136P, ORC5, ENSG00000239569, SYPL1, LAMB1, ENSG00000226965, ENSG00000273571, FAM3C, GRM8, ARF5, CALU, ZC3HAV1L, SSBP1, TRBV13, GSTK1,
ZNF783, ATP6V0E2, ATP6V0E2-AS1, ENSG00000239911, ENSG00000223508, AF131216.5, FDFT1, MICU3, ENSG00000289225, XPO7, RHOBTB2-AS1, TNFRSF10D, R3HCC1, KCTD9, CDCA2, STMN4, KIF13B, RNU6-323P, DDHD2, AC084024.4, PLAT, UBXN2B, RAB2A, ENSG00000251396, GGH,
ENSG00000213003, MSC, GDAP1, AC103952.1, MTDH, AP002982.2, AZIN1, FZD6, LOC105369147, TRPS1, TAF2, AP005717.2, FAM91A1, LOC105375743, GSDMC, DNAAF11, TMEM71, TSNARE1, AC134682.1, CYC1, C8orf82, ZNF251, ZNF16, MPDZ, CCDC171,
TUSC1, ACO1, IL11RA, DNAJB5-DT, DNAJB5, ENSG00000279489, SPATA31G1, TPM2, FBXO10, MAMDC2, HNRNPK, DAPK1, ENSG00000287750, NXNL2, ENSG00000229694, AL158071.4, NFIL3, FAM120A, ZNF510, ZNF782, PTCSC2, CT70, FKBP15, SLC31A1, MIR181A2HG,
PBX3, SLC2A8, ENSG00000288841, SURF4, STKLD1, VAV2, BRD3OS, AL669970.2, QSOX2, DNLZ, NOTCH1, EGFL7, SAPCD2, DPH7, MID1, PIGA, NHS, SCML1, POLA1, CXorf38, RP2, SUV39H1, USP27X-DT, USP27X, CLCN5,
VCF2, AMER1, AL356317.2, EDA2R, ITGB1BP2, UPRT, RAP2C-AS1, MAP7D3, LDOC1, SPANXA2-OT1, ENSG00000260081, CCNQ, PRKY, TMSB4Y, ENSG00000290853, ENSG00000225880, LINC01128, ENSG00000230021, AL645608.2, MRPL20, MORN1, AL139246.4, ICMT-DT, SRM, KAZN,
AGMAT, FBXO42, CROCCP3, RNU1-6P, NBPF1, ENSG00000186301, CROCCP2, NBPF3, ID3, RCAN3, MTFR1L, AL020996.1, AUNIP, AL033528.2, ENSG00000290006, PTAFR, ENSG00000229388, AL360012.1, RNU11, ENSG00000284543, TMEM54, AZIN2, PHC2, NCDN, AL139286.2,
ADPRS, MFSD2A, CCDC24, POMGNT1, USP24, ATG4C, CTH, BCL10, ENSG00000223653, GBP3, MIR760, ARHGAP29, RWDD3, RWDD3-DT, SARS1, ENSG00000273373, NGF, RNVU1-18, NBPF12, PRKAB2, ENSG00000180867, AC242426.2, NBPF11, H2BC20P, H2AC19,
ENSG00000290792, S100A5, JTB, JTB-DT, BGLAP, IGSF8, ENSG00000232879, PPOX, ENSG00000290115, HSD17B7, ALDH9A1, ENSG00000215838, CD247, BLZF1, NME7, AL139142.1, TOR3A, STX6, NEK7, ENSG00000229747, UBE2T, LINC01353, ATP2B4, ETNK2, DSTYK
